Organism: Sus scrofa
Source: TISSUES (Jensen lab), experiments channel; confidence from 1 to 5 (part 1 of 3)
Aspect: BrendaTissueOBO

Genes annotated directly: confidence 0, Array (3982):
A0A286ZHX0_PIG A0A286ZW56_PIG A0A287AP59_PIG A0A287ATV8_PIG A0A287AW63_PIG A0A287B4H3_PIG A0A287B8J8_PIG A0A287BDN8_PIG A0A287BGX5_PIG A0A287BHN8_PIG A0A287BI91_PIG A0A287BQ31_PIG A0A5G2QE41_PIG A0A5G2QGQ9_PIG A0A5G2QIM0_PIG A0A5G2QK97_PIG A0A5G2QKY7_PIG A0A5G2QZ01_PIG A0A5G2QZE0_PIG A0A5G2R693_PIG A0A5G2R9S5_PIG A0A5G2RDH0_PIG A0A5G2RFA1_PIG A0A5G2RGZ8_PIG A0A5G2RHI4_PIG
A0A5G2RNA6_PIG A1BG A1CF AAAS AACS AASS AATF ABAT ABCA3 ABCA5 ABCA6 ABCB1 ABCB6 ABCC2 ABCC3 ABCF1 ABCF2 ABCG1 ABCG5 ABCG8 ABHD11 ABHD17C ABHD3 ABHD4 ABHD5
ABHD6 ABITRAM ABL1 ABL2 ABRACL ABTB1 ACAD10 ACAD11 ACADL ACADS ACAT1 ACBD5 ACE ACER2 ACOT13 ACOX2 ACOX3 ACP6 ACSM3 ACSM5 ACSS2 ACTG2 ACTR3B ACVRL1 ACYP1
ADA ADAM10 ADAM11 ADAM15 ADAM21 ADAM28 ADAM8 ADAMTS15 ADAMTS19 ADAMTS20 ADAMTS4 ADAMTS8 ADAP1 ADAP2 ADAT1 ADAT2 ADCK1 ADCY1 ADCY10 ADCY5 ADD2 ADGRB2 ADGRF1 ADGRG2 ADGRG5
ADH1C ADI1 ADIG ADK ADNP2 ADORA2B ADORA3 ADPGK ADPRH ADPRM ADPRS ADRA1B ADRA2B ADRB1 ADSS2 AEN AFG1L AFG2B AGAP2 AGAP3 AGBL5 AGMO AGPAT2 AGTPBP1 AGTR2
AGTRAP AHSG AIFM1 AIG1 AIPL1 AK1 AK2 AK5 AK8 AKAP7 AKIRIN2 AKR1B1 AKR1C1 AKR7A2 ALAS1 ALAS2 ALDH16A1 ALDH1A1 ALDH1A3 ALDH1L1 ALDH4A1 ALDH5A1 ALG2 ALG5 ALG6
ALKBH2 ALKBH4 ALKBH6 ALKBH8 ALOX15B AMBP AMBRA1 AMDHD1 AMDHD2 AMELX AMER1 AMIGO3 AMMECR1 AMOTL2 ANAPC10 ANAPC11 ANAPC15 ANAPC7 ANGEL2 ANGPT4 ANGPTL5 ANK1 ANK3 ANKMY2 ANKRD11
ANKRD13B ANKRD22 ANKRD42 ANKRD46 ANKRD49 ANKS1A ANKS3 ANKS6 ANLN ANO9 ANP32E AP1G2 AP1S1 AP1S2 AP3M2 AP4B1 AP4E1 AP4S1 APBB1 APEH APEX2 APLF APLP1 APOBEC3B APOE
APOO APPL2 AQP9 AR ARAP1 ARAP2 ARF3 ARGLU1 ARHGAP18 ARHGAP23 ARHGAP24 ARHGAP25 ARHGAP28 ARHGAP30 ARHGAP36 ARHGAP39 ARHGAP4 ARHGAP45 ARHGAP6 ARHGEF1 ARHGEF10L ARHGEF11 ARHGEF15 ARHGEF16 ARHGEF19
ARHGEF40 ARHGEF5 ARHGEF7 ARID1B ARID3B ARID4A ARID4B ARID5A ARL10 ARL2BP ARL6 ARL8B ARL9 ARMC7 ARMH4 ARNT2 ARPC3 ARRDC3 ARSB ART1 ART4 AS3MT ASAH2 ASB13 ASB15
ASB3 ASB5 ASB7 ASB8 ASCL4 ASF1A ASNS ASNSD1 ASPHD2 ASS1 ASTE1 ASXL3 ATAD2 ATF5 ATG14 ATG16L1 ATG3 ATG4C ATG9A ATG9B ATL1 ATL3 ATOH8 ATOSB ATP10A
ATP10B ATP1B2 ATP2C2 ATP4B ATP5ME ATP5MG ATP5MK ATP6V1B1 ATP6V1C1 ATP6V1D ATP6V1F ATP6V1H ATPAF2 ATR ATXN2L ATXN7L1 ATXN7L2 ATXN7L3 AURKB AVPR1B AWAT2 AXIN2 AZGP1 AZIN2 B3GALT2
B3GALT5 B3GLCT B3GNT5 B4GALT2 B9D2 BACC1 BAG1 BAG4 BAMBI BANP BARD1 BAX BBS12 BCAM BCAP29 BCAS4 BCDIN3D BCL11A BCL2L13 BCL2L14 BCL3 BCL7B BCOR BCORL1 BDH2
BEST1 BET1 BEX1 BEX3 BHLHA15 BHLHA9 BICD1 BICD2 BICDL1 BICRA BID BIN3 BLM BLMH BLOC1S1 BLOC1S5 BLTP2 BLTP3B BLVRA BLZF1 BMP3 BMP6 BOK BOLA1 BOLA3
BPHL BPI BPIFA2 BRAT1 BRD7 BRINP2 BRIX1 BRPF3 BSPRY BTBD17 BTBD19 BTBD8 BTC BTNL9 BUD23 BZW2 C11orf1 C11orf53 C11orf54 C11orf80 C12H17orf75 C12orf29 C12orf49 C12orf65 C14H22orf15
C14orf119 C15H2orf69 C15orf39 C15orf48 C17H20orf173 C19orf12 C19orf54 C1GALT1 C1GALT1C1 C1orf112 C1orf53 C1QL3 C1RL C20orf27 C2CD2L C2CD3 C2orf72 C2orf73 C2orf76 C2orf88 C3H2orf42 C3orf18 C3orf67 C4BPA C4orf46
C5H22orf23 C5orf15 C5orf30 C5orf34 C6H19orf18 C6H19orf33 C6orf62 C7 C7orf50 C8G C8orf34 C9orf116 C9orf131 C9orf135 C9orf72 CA10 CA13 CA2 CA9 CAB39L CABCOCO1 CACNA1D CACNA1E CACNA1G CACNA1I
CACNA2D1 CACNB2 CACNB3 CADM3 CADM4 CALCR CALHM2 CALHM4 CALY CAMK1 CAMK2N1 CAMKK1 CAMSAP1 CAMTA2 CAP2 CAPG CAPN3 CAPRIN1 CAPRIN2 CAPSL CARD19 CARHSP1 CARNMT1 CARS2 CASP10
CASP8AP2 CASP9 CASR CASS4 CASZ1 CATSPERG CAVIN4 CBFA2T3 CBLN4 CBR4 CBX4 CBX8 CC2D1B CCAR2 CCDC102A CCDC107 CCDC12 CCDC120 CCDC125 CCDC126 CCDC137 CCDC146 CCDC148 CCDC17 CCDC170
CCDC185 CCDC24 CCDC28A CCDC33 CCDC47 CCDC59 CCDC60 CCDC61 CCDC66 CCDC69 CCDC71 CCDC74B CCDC9 CCDC90B CCL11 CCL17 CCL28 CCL4 CCM2 CCN4 CCN5 CCN6 CCNA1 CCNB2 CCNC
CCNG2 CCNJ CCNO CCNQ CCR10 CCR5 CCT6A CCT8L2 CD14 CD200 CD200R1 CD247 CD2BP2 CD300LG CD38 CD3E CD3G CD40 CD40LG CD70 CD72 CD79B CD8A CD8B CD93
CDC14A CDC20 CDC25A CDC34 CDC40 CDC42BPB CDC42EP4 CDCA7 CDH16 CDH18 CDH22 CDH23 CDH6 CDIP1 CDK1 CDK11 CDK15 CDK2 CDK2AP1 CDK3 CDK8 CDKAL1 CDKL2 CDKN1A CDKN2AIP
CDKN2C CDKN3 CDON CDPF1 CDR2L CDX2 CDYL CEACAM16 CEBPA CECR2 CELA2 CELF1 CELF6 CELSR3 CENPA CENPC CENPK CENPP CENPV CEP104 CEP126 CEP128 CEP131 CEP135 CEP170B
CEP20 CEP290 CEP41 CEP76 CEP85L CEP97 CFAP144 CFAP157 CFAP184 CFAP300 CFAP44 CFAP45 CFAP52 CFAP97 CFB CFP CGREF1 CGRRF1 CHADL CHCHD10 CHCHD5 CHD1 CHD1L CHD7 CHDH
CHEK1 CHGB CHI3L2 CHL1 CHM CHMP1A CHMP4C CHMP6 CHN1 CHORDC1 CHPF CHRD CHRDL2 CHRNA9 CHRNB1 CHST12 CHST4 CIAO1 CIAO2B CIB2 CIDEA CILP CIMAP1B CIMIP1 CINP
CISD3 CISH CITED4 CKAP2 CKM CLASRP CLC CLCC1 CLCN1 CLCN5 CLCN6 CLDN14 CLDN18 CLDN22 CLDN23 CLDN7 CLDN8 CLEC11A CLEC19A CLEC1A CLEC2B CLEC7A CLIC2 CLIC5 CLIP2
CLK3 CLMB CLN8 CLPTM1L CLRN3 CLUH CMPK2 CMSS1 CMTM5 CMTM7 CMTR1 CMTR2 CNIH1 CNIH3 CNKSR3 CNNM4 CNPY2 CNPY3 CNR1 CNR2 CNST CNTN1 CNTN3 CNTN5 CNTN6
CNTNAP5 CNTROB COG2 COG5 COL13A1 COL16A1 COL19A1 COL26A1 COL27A1 COL4A1 COL4A2 COL4A4 COL4A5 COL4A6 COLEC10 COLGALT2 COLQ COMMD1 COMMD2 COMMD6 COMMD8 COMTD1 COP1 COPS5 COPS7A
COPS8 COPS9 COQ10B COQ5 CORIN CORO1A CORO2A COX10 COX17 COX18 COX7A2 CPEB1 CPLANE2 CPN1 CPNE4 CPNE5 CPOX CPS1 CPSF2 CPSF4 CPT2 CRABP2 CRACR2A CRADD CREB3
CREB3L4 CREBZF CRELD2 CRLF1 CRNN CROT CRTAC1 CRTAP CRTC2 CRTC3 CRYBG1 CRYGN CRYM CSAD CSF2 CSF3 CSGALNACT1 CSK CSKMT CSNK1G2 CSPP1 CSRNP1 CTBP2 CTCFL CTDP1
CTNNA2 CTNNBIP1 CTNNBL1 CTNND2 CTRB2 CTRL CTTNBP2 CUEDC1 CUL2 CUL4B CUX1 CWC22 CXCR4 CXorf38 CXXC5 CYB561D1 CYB5D2 CYB5R1 CYB5R3 CYBC1 CYC1 CYP11A1 CYP19A1 CYP27A1 CYP2C293
CYP2U1 CYP39A1 CYP4A24 CYP51A1 CYP7B1 CYRIB CYSLTR1 CYTIP DACH1 DALRD3 DAP3 DARS1 DARS2 DAW1 DAZAP1 DBH DBNDD1 DBNL DCAF11 DCAF12 DCAF13 DCBLD1 DCBLD2 DCLK2 DCLRE1A
DCLRE1B DCP1B DCPS DCTN2 DCTN3 DCUN1D4 DDHD1 DDRGK1 DDX20 DDX21 DDX23 DDX24 DDX4 DDX42 DDX47 DDX52 DDX55 DDX60 DEGS2 DENND11 DENND2C DENND4B DENR DET1 DEUP1
DFFA DFFB DGAT1 DGKZ DHCR7 DHFR DHRS1 DHRS4 DHRS9 DHTKD1 DHX29 DHX30 DHX32 DHX35 DHX36 DHX40 DHX58 DHX8 DIAPH3 DIO3 DIP2B DIPK1A DIPK1B DIPK2A DIPK2B
DIS3L DIS3L2 DISP2 DISP3 DLD DLEU7 DLG2 DLGAP2 DLL4 DLST DLX1 DMAP1 DMRT1 DMRTB1 DMXL1 DNAAF5 DNAAF8 DNAH10 DNAH11 DNAH9 DNAJA1 DNAJA3 DNAJB12 DNAJB14 DNAJB3
DNAJB4 DNAJB5 DNAJC12 DNAJC14 DNAJC15 DNAJC16 DNAJC17 DNAJC2 DNAJC21 DNAJC27 DNAJC7 DNAL1 DNAL4 DNASE1 DNASE1L3 DNPEP DNTTIP1 DOCK10 DOCK11 DOCK2 DOCK3 DOCK4 DOK7 DOLK DOLPP1
DONSON DOP1B DPEP2 DPF1 DPF2 DPF3 DPH5 DPM2 DPP10 DPP3 DPP8 DPYS DRAM2 DRC2 DRD2 DSCAM DSE DSG1 DSG2 DSTYK DTL DTX3 DTX3L DUOXA2 DUSP10
DUSP13B DUSP2 DUSP28 DUSP3 DUSP4 DVL1 DYM DYNC1I1 DYNC1I2 DYNC1LI1 DYNC2I1 DYNC2I2 DYNLT3 DYRK2 DYRK3 DZANK1 DZIP1 DZIP1L DZIP3 E2F3 E2F5 E2F6 E2F7 E4F1 EAPP
EBAG9 EBF4 EBNA1BP2 EBP ECD ECHDC3 ECHS1 EDA EDAR EDARADD EDC3 EDDM3B EDEM2 EED EEF2K EEF2KMT EFCAB12 EFCAB7 EFHC1 EFL1 EFNA5 EFNB2 EFS EGF EGFL7
EGFLAM EGLN2 EHBP1 EHD4 EID1 EIF1B EIF2AK1 EIF2AK2 EIF2B2 EIF2B3 EIF2D EIF2S1 EIF3M EIF4E2 EIF4ENIF1 EIF5B ELAC1 ELAPOR2 ELAVL3 ELK4 ELMOD2 ELMOD3 ELOVL1 ELP1 EMC10
EMC2 EMC3 EMC8 EMC9 EME1 EMID1 EMILIN1 EMILIN2 EML2 EML3 EMX2 ENGASE ENHO ENOSF1 ENOX2 ENSA ENTR1 ENTREP2 ENTREP3 EOGT EPB41L3 EPCAM EPDR1 EPG5 EPHA2
EPHA7 EPHA8 EPHB4 EPYC ERBB2 ERBB3 ERCC6 ERCC6L2 ERCC8 ERH ERI2 ERICH1 ERMARD ERMP1 ERN1 ERO1B ESCO1 ESF1 ESPNL ESRP1 ETFB ETFDH ETNPPL ETV1 ETV3
EVC EVI5 EVI5L EVL EXD3 EXO1 EXO5 EXOC3L2 EXOC5 EXOSC1 EXOSC2 EXOSC3 EXOSC4 EXOSC8 EXTL2 F10 F12 F1RF63_PIG F1RI37_PIG F1RJ99_PIG F1RN91_PIG F1RNR1_PIG F1RWE6_PIG F1RXJ3_PIG F1RYF6_PIG
F1RYH2_PIG F1S1H9_PIG F1S1S3_PIG F1S501_PIG F1S6S2_PIG F1S6W1_PIG F1S975_PIG F1S9H7_PIG F1SER8_PIG F1SF13_PIG F1SMH2_PIG F1SSN1_PIG F1ST22_PIG F1SUX2_PIG FA2H FAABTP FABP5 FAH FAM110B FAM114A2 FAM117A FAM117B FAM131C FAM149A FAM149B1
FAM170B FAM171B FAM178B FAM181B FAM185A FAM193A FAM199X FAM20C FAM217B FAM221B FAM3A FAM53C FAM76B FAM78A FAM78B FAM89A FANCG FANCI FAR2 FASTK FASTKD3 FASTKD4 FBP1 FBXL18 FBXL6
FBXO17 FBXO22 FBXO24 FBXO3 FBXO30 FBXO39 FBXO4 FBXO40 FBXO7 FCAMR FCRLA FCSK FDXACB1 FERMT1 FES FEZ2 FGD5 FGF10 FGF12 FGF2 FGF8 FGFR3 FGG FGGY FHAD1
FHDC1 FHIP2B FHL2 FIGLA FILIP1L FIS1 FJX1 FKBP1B FKBP4 FKBP7 FKBPL FLOT2 FLT3 FLVCR1 FLYWCH1 FMN2 FMO3 FNDC4 FNTB FOLH1B FOXA2 FOXA3 FOXB1 FOXD4 FOXE3
FOXF2 FOXI1 FOXL1 FOXM1 FOXRED2 FRG1 FRK FRMD1 FRMD3 FRMD8 FRMPD2 FSCN1 FSD1L FTCD FTH1 FTSJ1 FUBP3 FUNDC1 FUOM FUT9 FXN FXR2 FXYD2 FYB1 FZD10
FZD3 FZD6 G2E3 G6PC3 GABRD GABRG2 GABRQ GADD45B GADD45G GAL3ST4 GALE GALK1 GALNT11 GALNT12 GALNT15 GALNT16 GALNT18 GALNT3 GALNT5 GALNT9 GALP GANC GAREM1 GAREM2 GARIN1A
GARIN5A GAS2L3 GAS6 GATA2 GATA4 GATA5 GATA6 GATAD1 GATC GBE1 GCA GCC1 GCC2 GCKR GCLM GDAP1L1 GDAP2 GDF11 GDF2 GDF9 GDPD2 GDPD5 GEM GET1 GFAP
GFER GFI1B GFM1 GFRA4 GGA2 GGA3 GGACT GGH GGNBP2 GGT5 GGT7 GGTA1 GIGYF2 GIMAP6 GJA5 GJB7 GJD4 GK5 GLA GLB1L2 GLI1 GLI4 GLMN GLMP GLP1R
GLRB GLRX3 GLTPD2 GMCL1 GMNN GMPR2 GMPS GNA14 GNAZ GNB1L GNB3 GNG13 GNG14 GNL1 GNLY GNPAT GNPDA2 GNRHR2 GOLGA2 GOLGA5 GOLGB1 GOLT1B GON4L GON7 GOPC
GORAB GOT1 GPAM GPAT3 GPATCH1 GPATCH2 GPATCH4 GPC4 GPD1 GPD1L GPD2 GPN1 GPR108 GPR15 GPR176 GPR37L1 GPR39 GPR52 GPR63 GPR68 GPR87 GPRC5B GPRC6A GPT GRAMD1B
GRAMD1C GRAMD2B GRAMD4 GRAP2 GRB10 GREB1L GRHL2 GRIA1 GRIK3 GRIK5 GRIN2A GRIN3A GRIP2 GRK5 GRK7 GRM7 GRP GRTP1 GSDMD GSDME GSE1 GSKIP GSPT2 GSS GSTCD
GSTK1 GSTO1 GSTZ1 GTF2B GTF2H2C GTF2H3 GTF3A GTF3C1 GTF3C3 GTF3C6 GTPBP10 GTPBP2 GTPBP4 GUCY1A1 GUCY2D GUF1 GZMM H2AC1 HABP4 HACL1 HADHB HAND1 HAPLN3 HAS1 HAT1
HAUS5 HAVCR1 HAX1 HCCS HCLS1 HCRT HCST HDAC2 HDDC2 HDGFL1 HEATR1 HEBP2 HECTD3 HECTD4 HELB HELLS HEMK1 HENMT1 HERC6 HES6 HEXIM1 HEXIM2 HEY1 HEY2 HGF
HHIPL1 HIBCH HID1 HIGD1A HINT1 HIRIP3 HIVEP1 HK1 HLTF HLX HMBS HMCES HMGA2 HMGCL HMGCLL1 HMGN3 HMGXB3 HMOX2 HMX1 HMX2 HMX3 HNF1A HNF1B HNMT HNRNPH3
HNRNPLL HOXA13 HOXA3 HOXA5 HOXB1 HOXB2 HOXB4 HOXB5 HOXB6 HOXB8 HOXC13 HOXD4 HOXD8 HPD HPGD HPS5 HPSE2 HRH1 HS3ST3A1 HS3ST5 HS6ST3 HSD11B1L HSD17B1 HSD17B2 HSD3B1
HSDL1 HSDL2 HSF1 HSF2 HSPA12A HSPA13 HSPA14 HSPB9 HSPBAP1 HTR1E HTR3A HTT HYAL1 HYKK HYPK I3LA07_PIG I3LFU3_PIG I3LN83_PIG I3LND9_PIG I3LQ36_PIG IBSP ICA1 ICE2 ICMT ID1
ID4 IER3IP1 IFFO1 IFFO2 IFI35 IFIT2 IFN-DELTA-5 IFNAR2 IFRD2 IFT122 IFT22 IFT38 IFT43 IFT54 IFT56 IFT57 IGDCC4 IGF2BP1 IGF2BP3 IGFALS IGSF1 IGSF10 IGSF11 IGSF8 IGSF9
IHH IKBKB IKBKG IL10RA IL11RA IL12A IL15 IL16 IL17RC IL18BP IL18R1 IL1A IL1B IL1B2 IL21R IL22RA1 IL25 IL33 IL34 ILF3 ILKAP IMMP2L IMMT IMP4 IMPA1
INF2 ING1 ING2 ING3 INHBA INIP INKA2 INO80B INO80E INPP5D INPP5F INS INSYN2A INTS1 INTS14 INTS2 INTS4 INTS5 INTS6L INTS7 INTS8 IPO8 IQCC IQSEC3 IQUB
IRAG2 IRAK1BP1 IRF1 IRF2BP1 IRGQ IRS4 ISG20L2 ISL1 ISM2 ISOC2 ISX ITFG2 ITGA2B ITGA4 ITGA8 ITGB3 ITGB6 ITIH2 ITIH4 ITM2A ITPKC IVL IZUMO1 IZUMO1R IZUMO2
IZUMO3 JADE1 JADE3 JAG2 JAM3 JMJD6 JMY JPH1 JPH2 JPT1 JUNB K7GLM8_PIG K7GRN6_PIG KASH5 KAT2A KAT8 KATNB1 KAZALD1 KBTBD3 KBTBD7 KCNA1 KCNB1 KCNC1 KCNC3 KCNC4
KCND2 KCND3 KCNE3 KCNE4 KCNG1 KCNG2 KCNG4 KCNH2 KCNIP1 KCNJ11 KCNJ16 KCNJ3 KCNK15 KCNK17 KCNK6 KCNMB3 KCNU1 KCP KCTD1 KCTD10 KCTD11 KCTD17 KCTD5 KDM1B KDM3A
KDM6B KDM8 KEL KHDRBS3 KHSRP KIAA0408 KIAA0513 KIAA0754 KIAA1328 KIAA1755 KIAA2013 KIF11 KIF14 KIF15 KIF17 KIF1C KIF20B KIF21A KIF24 KIF27 KIF2C KIF3B KIF3C KIFC3 KIRREL3
KISS1 KLF1 KLHDC2 KLHDC4 KLHDC7A KLHDC8A KLHDC9 KLHL1 KLHL13 KLHL14 KLHL2 KLHL20 KLHL29 KLHL32 KLHL33 KLHL35 KLHL4 KLHL5 KMT2B KNDC1 KPNA7 KPTN KRT10 KRT20 KRT25
KRT32 KRT72 KRT75 KRT82 KRTCAP3 KSR1 KTI12 KTN1 KY KYNU L3MBTL2 L3MBTL3 LACC1 LAMC2 LAMC3 LAMP1 LANCL1 LAPTM5 LARS2 LCK LCN15 LCN6 LCOR LCORL LCP2
LDB3 LDLRAD1 LDLRAD2 LDLRAD4 LEF1 LEMD2 LEO1 LETM1 LETM2 LGALS4 LGI3 LGI4 LHFPL7 LHX2 LHX6 LHX8 LHX9 LIF LIMD2 LIMK1 LIMS2 LIN37 LIN52 LIN54 LIN7B
LINGO1 LIPG LIPM LITAF LLPH LMBR1L LMBRD1 LMCD1 LMF1 LMLN LMNB2 LMTK1 LMTK2 LMX1A LMX1B LNPK LNX1 LNX2 LOC100124654 LOC100151922 LOC100152206 LOC100152428 LOC100152475 LOC100152712 LOC100152873
LOC100152878 LOC100153093 LOC100153094 LOC100153240 LOC100153261 LOC100153360 LOC100153496 LOC100153598 LOC100153719 LOC100153863 LOC100153913 LOC100154323 LOC100154723 LOC100155138 LOC100155678 LOC100155823 LOC100156062 LOC100156107 LOC100156119 LOC100156611 LOC100156995 LOC100157267 LOC100157508 LOC100157581 LOC100157987
LOC100158011 LOC100512174 LOC100512549 LOC100512873 LOC100512926 LOC100512976 LOC100513011 LOC100513259 LOC100513362 LOC100513415 LOC100513800 LOC100513817 LOC100513863 LOC100514009 LOC100514282 LOC100514671 LOC100514860 LOC100514986 LOC100515042 LOC100515044 LOC100515551 LOC100515784 LOC100516454 LOC100516511 LOC100516631
LOC100517129 LOC100517524 LOC100517545 LOC100517649 LOC100517771 LOC100518052 LOC100518301 LOC100518330 LOC100518442 LOC100519177 LOC100519506 LOC100519674 LOC100519710 LOC100520313 LOC100520329 LOC100520342 LOC100520442 LOC100520757 LOC100522088 LOC100522401 LOC100523076 LOC100523310 LOC100523420 LOC100523624 LOC100523805
LOC100523835 LOC100523913 LOC100524016 LOC100524156 LOC100524388 LOC100524576 LOC100524679 LOC100524737 LOC100524873 LOC100525053 LOC100525318 LOC100525471 LOC100525476 LOC100525729 LOC100620277 LOC100620339 LOC100620521 LOC100621521 LOC100622082 LOC100622424 LOC100623999 LOC100624086 LOC100624149 LOC100624226 LOC100625810
LOC100627167 LOC100628183 LOC100736569 LOC100736607 LOC100736710 LOC100736743 LOC100737069 LOC100737816 LOC100737912 LOC100738056 LOC100738083 LOC100738412 LOC100738642 LOC100738739 LOC100739490 LOC100739499 LOC102158088 LOC102158679 LOC102164650 LOC102165149 LOC102165928 LOC106507488 LOC106510297 LOC110255204 LOC110255217
LOC110255221 LOC110255232 LOC110256581 LOC110258087 LOC110258581 LOC110258631 LOC110258855 LOC110258900 LOC110258939 LOC110258963 LOC110259001 LOC110259006 LOC110259104 LOC110259265 LOC110260678 LOC110262260 LOC396787 LOC396795 LOC641352 LONP2 LONRF1 LONRF2 LOXL2 LPAR3 LPCAT1
LPCAT2 LPO LRCH2 LRFN1 LRFN3 LRP11 LRP12 LRP2 LRP3 LRP8 LRRC15 LRRC18 LRRC2 LRRC32 LRRC3C LRRC4 LRRC46 LRRC57 LRRC73 LRRC8B LRRC8C LRRFIP2 LRRIQ1 LRRN2 LRSAM1
LRWD1 LSAMP LSM11 LSM3 LSR LTN1 LTV1 LY6H LY75 LYPD1 LYPLA2 LYSMD4 LYZ LZTFL1 LZTR1 MACO1 MACROH2A2 MAD2L1 MAD2L2 MAFF MAFK MAGEB18 MAGEF1 MAGEL2 MAGI1
MAGOHB MAIP1 MAMDC4 MAMLD1 MAN1C1 MAN2C1 MANBA MANSC4 MAP1A MAP1LC3A MAP1LC3B MAP2K5 MAP3K12 MAP3K13 MAP3K14 MAP3K20 MAP3K21 MAP3K8 MAP3K9 MAP4K1 MAP6 MAP7D1 MAPDA MAPK4 MARK1
MARVELD2 MASP1 MAST2 MAST4 MASTL MAT2B MAU2 MBOAT7 MC3R MCAM MCCD1 MCEE MCF2 MCHR1 MCM4 MCM8 MCRIP2 MCRS1 MCUR1 MDC1 MDFI MDFIC MDGA1 MDGA2 MDK
ME1 ME2 ME3 MED10 MED24 MED25 MED27 MED7 MED8 MEGF11 MEGF8 MEMO1 MEOX1 MEPCE MESP1 MEST METAP1 METAP1D METRNL METTL1 METTL21A METTL24 METTL25B METTL4 METTL5
METTL6 METTL9 MFAP3 MFAP3L MFN2 MFSD8 MGAT3 MGAT4C MGAT5B MGME1 MGST3 MIB2 MICAL1 MICALL1 MICALL2 MICU3 MID1IP1 MID2 MIDEAS MIER1 MIGA1 MINAR1 MINDY3 MINDY4 MIOS
MIR100 MIR105-2 MIR124A-2 MIR1285 MIR146B MIR181C MIR187 MIR196A-2 MIR205 MIR212 MIR218-1 MIR2411 MIR29C MIR34A MIR411 MIR429 MIR504 MIR652 MIR9-1 MIR95 MIR98 MIR99B MIRLET7A-1 MIRLET7I MIS18BP1
MKRN1 MKRN2 MKS1 MLH1 MLKL MLST8 MMAB MMD MMGT1 MMP1 MMP23 MMP24 MMP9 MMRN1 MNMIP1 MNX1 MOB3C MOCS1 MOGAT2 MON1A MORC3 MORN2 MOSPD3 MPC2 MPHOSPH8
MPI MPLKIP MPP7 MR1 MRE11 MRM1 MRM3 MROH6 MRPL1 MRPL10 MRPL12 MRPL13 MRPL14 MRPL19 MRPL20 MRPL22 MRPL28 MRPL35 MRPL38 MRPL43 MRPL45 MRPL46 MRPL50 MRPS11 MRPS15
MRPS17 MRPS18B MRPS24 MRPS25 MRPS27 MRPS30 MRPS31 MRPS34 MRPS35 MRPS5 MRPS6 MS4A12 MSANTD2 MSH5 MSI1 MSL1 MSMB MSX1 MT-2B MT1A MTA2 MTAP MTCP1 MTERF1 MTERF2
MTERF3 MTF2 MTFP1 MTFR1 MTHFD1L MTHFD2 MTIF2 MTM1 MTMR10 MTMR11 MTMR14 MTMR4 MTMR9 MTO1 MTOR MTPAP MTREX MTRR MTX1 MUSK MX2 MYBBP1A MYBPH MYC MYCL
MYCN MYCT1 MYH14 MYH7 MYL1 MYO16 MYO18B MYO1B MYO1G MYO5B MYO5C MYOZ2 MYPOP MYT1L N4BP3 NAA16 NAA30 NAA38 NABP2 NAGLU NAGPA NALF2 NANOG NANOS1 NAPB
NARS2 NCALD NCAPD2 NCAPD3 NCAPH NCBP2 NCF1 NCF4 NCKAP5 NCKIPSD NCLN NCMAP NCOA7 NDOR1 NDP NDRG2 NDUFA1 NDUFA10 NDUFA3 NDUFA5 NDUFA8 NDUFAB1 NDUFAF1 NDUFAF3 NDUFAF7
NDUFB11 NDUFB4 NDUFB5 NDUFB6 NDUFB9 NDUFS1 NDUFS5 NDUFS6 NEBL NECTIN1 NECTIN2 NECTIN3 NEDD8 NEFM NEIL1 NEIL3 NEK1 NEK10 NEK3 NEK5 NEK6 NEK8 NELFA NELFB NENF
NEU1 NEURL1B NEURL4 NEXMIF NEXN NFATC2IP NFKBIE NFRKB NFX1 NGB NGDN NGFR NGLY1 NHLH2 NHLRC2 NHSL3 NICOL1 NIM1K NIN NIP7 NIPAL3 NIPAL4 NIPSNAP1 NIT2 NKAP
NKX2-1 NKX2-3 NKX2-4 NKX2-8 NKX6-1 NLE1 NLN NLRC3 NLRP3 NLRP7 NME2 NME6 NMI NMNAT2 NMRAL1 NMUR1 NMUR2 NNT NOAZFP NOB1 NOC3L NOC4L NOL10 NOL4 NOL6
NOLC1 NOP2 NOPCHAP1 NOS1AP NPAS3 NPAT NPC1 NPFF NPHP1 NPHP3 NPLOC4 NPSR1 NPTX1 NPTXR NPW NPY1R NQO2 NR2C1 NR2C2AP NR2F1 NR4A2 NR5A1 NR5A2 NRAP NRARP
NRBF2 NRG3 NRG4 NRIP1 NRIP2 NRIP3 NSD1 NSD2 NSFL1C NSL1 NSMCE4A NSRP1 NSUN3 NSUN4 NT5C NT5DC3 NT5M NTF4 NTM NTN4 NTN5 NTNG1 NTPCR NUAK2 NUB1
NUBP2 NUDC NUDCD3 NUDT1 NUDT13 NUDT17 NUDT6 NUP107 NUP133 NUP188 NUP35 NUP42 NUP54 NUP62 NUP98 NUTF2 NXPE3 NXPH2 NXT1 OASL OAZ2 OBI1 ODAD4 ODR4 OGDH
OGFOD3 OGG1 OIP5 OLFM3 OLIG1 OMA1 ONECUT2 OPA1 OPRK1 OR10A4 OR10S1 OR10Z1 OR1D5 OR4K17 OR51C1P OR51F2 OR5C1 OR6K3 OR6K6 OR6P1 ORAI1 ORAI2 ORC1 ORC3 ORC5
OSBP2 OSBPL10 OSBPL1A OSBPL5 OSGIN2 OSR2 OTC OTOS OTUD6B OTUD7B OTULIN OXCT1 OXSM P2RX6 P2RX7 P2RY1 P2RY10 P2RY13 P2RY14 P3H4 P4HTM PACC1 PACS1 PADI1 PAFAH1B3
PAG1 PAK1IP1 PAK3 PALM2AKAP2 PALMD PALS1 PALS2 PAMR1 PANX1 PAPOLG PAPPA2 PAQR3 PAQR4 PARD6B PARD6G PARP11 PARP12 PARP3 PARS2 PARVG PAX5 PAX9 PBK PBX3 PCDH1
PCDH15 PCDH7 PCED1A PCGF1 PCGF3 PCGF5 PCGF6 PCMT1 PCNX2 PCP4L1 PCSK2 PCSK4 PCSK9 PCYOX1L PCYT1B PDCD5 PDCD7 PDCL PDCL3 PDE10A PDE1B PDE1C PDE7B PDE9A PDGFA
PDIA2 PDIA5 PDIK1L PDK2 PDK4 PDYN PDZD7 PDZRN3 PDZRN4 PEAR1 PEBP4 PECR PEF1 PELO PENK PEX11A PEX12 PEX13 PEX14 PEX6 PFDN2 PFDN4 PFDN6 PFKFB1 PFKFB2
PFKFB4 PGAP3 PGLYRP2 PGM2 PGM3 PGP PHB2 PHC1 PHF1 PHF10 PHF14 PHF23 PHF8 PHGDH PHKA1 PHKB PHLDA2 PHLPP2 PHTF1 PHYHD1 PHYHIP PHYKPL PIANP PIAS4 PIDD1
PIF1 PIGQ PIGV PIGZ PIH1D1 PIK3C2G PIK3IP1 PIK3R4 PIKFYVE PILRA PIM1 PIP4K2C PIP5KL1 PIR PITRM1 PITX2 PITX3 PJA1 PKD2L1 PKDCC PKIA PKIB PKN3 PKNOX2 PKP1
PLA1A PLA2G1B PLA2G3 PLAA PLAAT3 PLAG1 PLAT PLAU PLAUR PLCD3 PLCD4 PLCG2 PLCH1 PLCH2 PLCL1 PLCXD3 PLD1 PLD2 PLEKHA2 PLEKHG3 PLEKHG5 PLEKHH2 PLEKHO1 PLEKHO2 PLIN2
PLIN3 PLIN4 PLK1 PLK2 PLK3 PLLP PLP1 PLPP6 PLPP7 PLPPR1 PLPPR5 PLXNB1 PM20D1 PM20D2 PML PMM1 PMPCB PMS2 PNLIP PNO1 PNP PNPLA1 PNPLA4 PNPLA8 POFUT1
POFUT2 POGLUT1 POGLUT3 POLB POLD2 POLDIP2 POLE POLG POLI POLL POLR1A POLR1B POLR1E POLR1F POLR1H POLR2H POLR2J POLR3B POLR3C POLR3E POLR3F POLR3GL POMT2 PON1 PON2
POP4 POU2AF1 POU3F4 POU6F2 PPARA PPAT PPEF1 PPFIBP2 PPIH PPIP5K1 PPL PPM1G PPM1L PPM1M PPME1 PPOX PPP1R13L PPP1R16B PPP1R1A PPP1R26 PPP1R35 PPP1R3B PPP1R3D PPP1R8 PPP1R9B
PPP2R2C PPP2R3A PPP2R5A PPP2R5B PPP2R5D PPP3R1 PPP5C PPP6R2 PPP6R3 PPTC7 PRDM10 PRDM12 PRDM15 PRDM16 PRDM5 PRDM6 PREPL PRF1 PRICKLE2 PRICKLE3 PRIM2 PRKAA2 PRKAB1 PRKAG2 PRKAR1B
PRKCG PRKCQ PRKD2 PRKDC PRKN PRKRA PRLR PRM1 PRMT1 PRND PROK1 PROX1 PROX2 PRPF3 PRPF4 PRPF40B PRPH PRPS2 PRPSAP1 PRPSAP2 PRR15 PRR19 PRR35 PRRC2B PRRG2
PRRT2 PRSS16 PRSS22 PRSS53 PRSS55 PRSS56 PSD PSD3 PSEN2 PSIP1 PSMA2 PSMA3 PSMA5 PSMB9 PSMC2 PSMC6 PSMD14 PSMD6 PSMD8 PSMD9 PSORS1C2 PTCD3 PTCH1 PTCHD1 PTCRA
PTGES3 PTGFR PTH1R PTH2 PTH2R PTK2B PTK7 PTOV1 PTPN18 PTPN23 PTPN7 PTPRJ PTPRU PTRH2 PTTG1 PUS3 PUS7 PWP1 PWP2 PXYLP1 PYM1 PYROXD1 PYROXD2 QPCT QPCTL
QRFP QRFPR QRICH2 R3HCC1L RAB11FIP1 RAB11FIP3 RAB11FIP4 RAB11FIP5 RAB13 RAB19 RAB25 RAB27A RAB29 RAB34 RAB35 RAB3B RAB3IP RAB4A RAB4B RABGEF1 RABGGTA RABL6 RACGAP1 RAD18 RAD51AP1
RAD51B RAD52 RAD54B RAD54L2 RADIL RAF1 RAI2 RALA RALGPS1 RALGPS2 RANBP17 RANBP3 RANBP6 RANGRF RAP1GAP RAP1GDS1 RAP2C RAPGEF4 RAPGEF5 RARA RARS1 RARS2 RASA2 RASA3 RASGEF1A
RASGEF1B RASSF1 RASSF10 RBAK RBBP9 RBFOX1 RBFOX2 RBKS RBM12B RBM14 RBM15B RBM17 RBM18 RBM19 RBM22 RBM23 RBM24 RBM38 RBM41 RBM42 RBM4B RBM7 RBP1 RBP7 RBPMS
RBPMS2 RCAN2 RCBTB2 RCC1L RCCD1 RCHY1 RDH11 RDH14 RDH5 RECQL REEP1 REEP6 REG4 REL RELCH REM1 RENBP REPIN1 REPS2 RERG REV1 REXO1 RFC1 RFC4 RFC5
RFK RFLNB RFTN1 RFX5 RGCC RGP1 RGS10 RGS12 RGS2 RGS22 RGSL1 RHBDD1 RHBDD3 RHBDF2 RHCE RHEB RHOA RHOBTB3 RHOD RHOT1 RIBC2 RILPL2 RIMBP2 RIMKLA RIMKLB
RIMS1 RIMS2 RIMS4 RINT1 RIPK1 RIPK2 RIPK4 RIPOR1 RIPOR2 RIPPLY1 RITA1 RLF RMC1 RMDN3 RMP64 RNASEK RNF114 RNF121 RNF123 RNF135 RNF141 RNF144B RNF151 RNF157 RNF167
RNF182 RNF20 RNF214 RNF222 RNF26 RNF44 RNF5 RNF7 RNLS RNPEPL1 ROBO4 ROM1 ROPN1L ROR2 RP1L1 RPA1 RPA3 RPAP1 RPAP3 RPF2 RPL10L RPL17-C18orf32 RPL22 RPL26L1 RPL27
RPL3 RPL38 RPP25L RPP30 RPRD1A RPRML RPS11 RPS19 RPS27A RPS6KA1 RPS6KA5 RPTOR RPUSD1 RPUSD3 RRAGC RRAGD RRH RRM2 RRM2B RRN3 RRP1B RRP9 RRS1 RSAD1 RSL1D1
RSPH14 RSPO2 RTCA RTF2 RTN4IP1 RTRAF RUFY3 RUFY4 RUMY1 RUNX2 RUSC1 RUVBL2 RWDD1 RWDD3 RWDD4 RXFP4 RXRG S100A10 S100A14 S100A2 S100A9 S100PBP S1PR2 SACK1B SAE1
SAG SALL2 SAMD14 SART3 SASH3 SATB1 SAXO2 SBF1 SBSN SCAF1 SCAMP5 SCAND1 SCCPDH SCIMP SCLT1 SCML2 SCML4 SCN1B SCN2B SCN3A SCN4A SCN5A SCN7A SCNM1 SCNN1D
SCO1 SCO2 SCRN3 SCRT1 SCUBE1 SCUBE2 SCUBE3 SCYL3 SDCCAG8 SDF2 SDF2L1 SDSL SEC13 SEC14L5 SEC22A SEC31B SEC61A2 SEC61G SECISBP2 SELENBP1 SELENOS SELENOT SEMA3A SEMA3F SEMA3G
SEMA4A SEMA4C SEMA4F SEMA4G SEMA6A SEMA6C SEMA7A SENP2 SEPHS1 SEPTIN9 SERAC1 SERINC2 SERPINA3-2 SERPINA5 SERPINB8 SERTAD1 SESN2 SETD1B SETDB1 SETDB2 SEZ6L SFI1 SFRP5 SFSWAP SFT2D2
SFTA2 SFTPB SFTPC SFXN2 SGCG SGF29 SGMS2 SGPP2 SGSM1 SGSM2 SGSM3 SGTB SH2B1 SH2D3C SH2D6 SH3BP5 SH3GL3 SH3GLB2 SH3TC2 SHARPIN SHE SHISAL1 SHOX2 SHPRH SHROOM3
SIGLEC5 SIK1 SIM1 SIRAL2 SIRPB2 SIRT1 SIRT5 SIRT7 SIX4 SKA3 SKIL SKOR2 SLA-DMB SLAMF6 SLAMF7 SLC10A2 SLC12A7 SLC12A9 SLC13A4 SLC16A11 SLC16A12 SLC16A13 SLC16A6 SLC16A7 SLC16A9
SLC17A5 SLC18A2 SLC18B1 SLC19A2 SLC1A1 SLC1A2 SLC20A2 SLC22A15 SLC24A1 SLC24A2 SLC24A4 SLC25A12 SLC25A13 SLC25A16 SLC25A21 SLC25A25 SLC25A26 SLC25A32 SLC25A33 SLC25A4 SLC25A40 SLC25A47 SLC25A53 SLC26A2 SLC26A5
SLC26A6 SLC26A7 SLC27A3 SLC28A1 SLC2A11 SLC2A13 SLC2A5 SLC2A7 SLC30A8 SLC32A1 SLC33A1 SLC34A2 SLC35A3 SLC35B1 SLC35B2 SLC35D1 SLC35E2 SLC35E4 SLC35F1 SLC35F2 SLC35F3 SLC35F5 SLC35F6 SLC35H1 SLC36A1

Term: trachea
1: The cartilaginous and membranous tube descending from the larynx and branching into the right and left main bronchi. It is kept patent by a series of about twenty transverse horseshoe-shaped cartilages. Called also windpipe. 2: One of a system of minute tubes ramifying throughout the body of a terrestrial arthropod and delivering air to the tissues. Called also tracheal tubule.
Identifier: BTO:0001388
Parent terms: is a respiratory system
